Transcription factor: KLF5 (KLF transcription factor 5)
Species: Homo sapiens
Database: ChEA3 tissue library, osteoblast
Content: genes co-expressed with the factor in samples of this tissue

Co-expressed genes (300):
RP11-350D17.3, DSC3, OPN3, SLC16A12, CMTM8, PTX3, ANGPT1, FKBP5, PCDHAC2, IGFBP2, PDZD2, SLCO6A1, SLC7A10, PCDHA2, NEBL, TSC22D3, ZNF467, FAR2P2, RARRES2P2, IP6K3, HAND2, FABP4, CCL13, PAPLN, PCDHGB6,
SSTR5, FMO2, AC226119.4, ADRA2A, RP11-475C16.1, NCBP2L, HS3ST4, KLF2P1, FMO1, HMGN2P15, SDK1, CYP4F27P, CDKN1C, FOXO1, RGPD2, HOXA13, OR10AB1P, RXFP2, ANGPTL7, TNFRSF6B, EXTL2P1, RP11-430A19.2, CTD-2313J17.3, CIDEC, ACKR1,
FAR2P1, MMP13, RP11-535I24.2, CADM3, ADAMTSL2, TMEM196, CPM, RP11-12M9.3, RP4-612C19.1, CILP2, ALDH1A2, GLT8D2, CYP4F62P, PCDHA12, SLPI, RBM46, CTXN3, PPP1R1C, CDH20, VSNL1, RP11-18M17.1, NR2F1, TSHR, CSRNP3, PDGFRL,
B4GALNT4, CA8, MDGA2, SERPINA3, THBS4, SEMA3E, OR7E87P, DSC2, RP3-514P16.1, CLEC3B, CHRDL2, MCRIP2P1, PCDHA11, TEX2, RASL10B, TIMP4, MTND5P32, SCARA5, RAD51AP2, KRT223P, SERPINF1, AC006335.2, RP11-529I21.2, RP11-467L19.8, MRPS21P3,
AKR1C8, CYTL1, CDC42EP5, COL8A1, FIBIN, RGPD1, CASP5, MMP7, SCUBE2, COL9A2, GCOM1, MME, RPL7AP31, OCA2, LRRTM3, TBX19, ATP4B, NEFL, APOC4-APOC2, RP11-483K5.2, RP11-153M7.1, RP11-241I20.4, DEF6, RP11-566F5.1, IL20RB,
CLEC14A, TRIL, TLR4, OFD1P2Y, METTL21C, MYZAP, TAS2R2, KIF26A, RPS7P8, SNX18P27, CCND3P1, CORIN, CTD-3092A11.3, FKBP4P1, SETP3, RP11-356C4.6, AC008155.2, POTEF, C11orf86, MXD4, MMP23A, HTR2B, PCDHB2, COMP, ROR2,
SCRG1, LAMA2, CHI3L1, KRT18P14, RP11-810P12.1, TLE6, CTD-3107M8.2, AK2P2, KCNH8, PCDHGA3, ST13P12, SCX, AKR1C3, SOX18, TPM3P8, PLPPR3, PPIAP25, DENND10P1, KCNK1, OR5P4P, PKIB, PHKA1, PCDHA14, IGF2BP2, PTGER2,
CTB-50E14.5, RP11-460N11.2, SPEM2, AC007560.1, PDGFD, SPARCL1, CCDC192, RP11-293D9.2, PRAC1, CFH, STEAP4, ABCB11, SPON2, ZNF402P, TMEM204, FMO4, F2R, CERS6, KDR, RP1-37E16.12, HOXA10, GRM4, AGTR1, SESN1, FBXO2,
SINHCAFP1, PLP1, RERG, TSPAN5, NRP2, FRG1JP, DUSP22, KLF2P4, GRIN3B, CCDC170, STAG3L1, PCDHA5, HCLS1, C15orf61, H1-12P, ABCC6P2, PCDHAC1, MTUS1, EPHB3, RP11-17M15.2, RPS23P2, COL9A3, TMEM88, RP11-101E3.5, IL3RA,
TSPAN8, BUD13P1, AC005822.1, CBY3, SRPX2, H3C9P, MIR1915HG, RPL26P19, RP3-435K13.1, HMGB1P11, HIF3A, AC010091.1, IKZF2, F2RL2, ARHGAP6, FKBP6, FOXO6, C19orf18, BMS1P10, ANKRD20A17P, PNMT, TLR9, CTD-3092A11.1, GCLC, SPOCK2,
TLE2, AKR1C2, CILP, SULT1E1, CTC-490E21.12, FSTL5, FAR2P4, AC004692.5, SMARCE1P6, IER5, RP11-451M19.2, PTGFR, INSL5, POTEE, HNRNPA1P30, DUSP23, RP11-159H20.3, STMN2, GATA3, PLD3, GSTO3P, KIZ, NOL4L, HOXA11, RP11-130L8.3,
PRG4, IL1R2, HSPA2, FEZ2, PRR15, CFL1P6, DAP3P1, MAOB, SOX13, AC068044.1, KLRC4-KLRK1, FTH1P15, ZNF497, MRO, TMEM240, CBR4, CD99, MTCYBP21, PRDX4, EFHB, CCNL1, NCOA3, SYN2, CHURC1, RP11-432B6.3
